CBC552 (TACC3)
Homo sapiens, Harmonizome dataset NURSA Protein Complexes

Set type: protein complex
Association: protein-protein complex associations by identification of protein in complex recovered using IP-MS
Measurement: protein complex by immuno-precipitation followed by mass spectrometry

Genes (244):
ACAP2, ACTB, ACTBL2, ACTG1, ACTG2, AHNAK, AIP, ANKHD1-EIF4EBP3, ANKRD17, ANKRD35, ARHGEF1, ARHGEF2, ARL1, ARMCX1, ATG3, ATP6V1D, ATXN10, BAX, BTNL8, C4B, CAD, CAND1, CAPG, CAPNS1, CAPZA1,
CAPZB, CCAR2, CCDC6, CCP110, CCT2, CCT3, CCT4, CCT5, CCT6A, CCT7, CCT8, CD2AP, CEP162, CEP170, CEP170B, CEP85, CEP97, CKAP5, CLASP1, CLASP2, CLINT1, CLTC, CLTCL1, CNOT1, CNOT10,
CNOT12, CNOT2, CNOT3, CNOT9, COPZ1, CSE1L, CTNND1, CYLD, DCTN1, DDIT4, DDX3X, DDX3Y, DIAPH1, DIAPH3, DNM2, DNM3, DSEL, DSP, DUSP9, DYNLL2, ECHDC1, EEF1A1, EEF1A2, EEF1G, EIF3A,
EIF3C, EIF3F, EIF4A1, EIF4A2, EIF4A3, EIF4G1, EIF4G3, ELOC, ENO1, EPRS1, FASN, FHIP1B, FHL3, FIS1, FLNA, FLYWCH2, FUBP1, G3BP1, GAK, GAPVD1, GCN1, GEMIN5, GIGYF2, GTSE1, H2AC14,
H2AC7, H4C1, HDLBP, HEATR5A, HNRNPU, HOOK3, HSD17B10, HSP90AA1, HSP90AB1, HSPA1A, HSPA1B, HSPA1L, HSPA2, HSPA5, HSPA6, HSPA8, HSPB1, HSPD1, INF2, IPO5, IPO7, IQGAP1, IRS2, KIF11, KIF14,
KNSTRN, KPNA1, KPNB1, LARS1, MAP2K2, MEF2D, MLX, MTCL1, MYCBP, MYH9, MYL12B, MYL6, NAMPT, NDRG1, NIBAN2, NR3C1, NUP205, NUP93, OGDH, OXCT1, PATL1, PCBP1, PCBP2, PCBP3, PCMT1,
PDCD6IP, PDE3A, PDXDC1, PFKP, PHACTR4, PHGDH, PKP3, PLA2G4A, PLIN2, PLIN3, PLOD1, PLOD2, PLOD3, POLD1, PPFIBP1, PRDX6, PRPH, PSMD11, PSME3, PUM1, RAB1A, RAB3GAP1, RAB3GAP2, RAB5C, RALGAPA1,
RALGAPB, RARS1, RFC2, RFC4, RNF214, RNH1, RPAP3, RPL11, RPS27P9, RRM2, RRN3, RUVBL1, RUVBL2, SCRIB, SCYL2, SEC14L1, SEC16A, SEPTIN2, SEPTIN7, SEPTIN9, SERPING1, SH3KBP1, SPACA7, SPAG5, SPR,
STRN, SUGT1, SYDE1, SYNE1, SYNE2, TACC3, TANC1, TELO2, TLN1, TNPO2, TPI1, TPP2, TRIP11, TRIP13, TSPYL6, TTC3, TTI1, TTI2, TTLL5, TUBA1C, TUBA3E, TUBB, TUBB2A, TUBB4B, TUBB6,
UBA1, UBA52, UBAP2L, UBE2N, UBE2Z, VARS1, VIM, WASHC2A, WASHC5, WDCP, WDHD1, WNK1, XPO1, YKT6, YWHAE, YWHAG, YWHAZ, ZNHIT2, ZSWIM8
